Organism: Homo sapiens
Source: Gene Ontology annotations
Aspect: biological process
Evidence codes: IDA direct assay

Genes annotated directly (1):
- TK1 (thymidine kinase 1): involved in, IDA PMID:14697231

GO term: DNA synthesis involved in mitotic DNA replication
Any DNA biosynthetic process that is involved in mitotic DNA replication.
Identifier: GO:1904860
Synonyms: DNA anabolism involved in DNA replication involved in S phase involved in mitotic cell cycle; DNA anabolism involved in DNA replication involved in S-phase involved in mitotic cell cycle; DNA anabolism involved in mitotic cell cycle DNA replication; DNA anabolism involved in mitotic DNA replication; DNA anabolism involved in mitotic nuclear cell cycle DNA replication; DNA biosynthesis involved in DNA replication involved in S phase involved in mitotic cell cycle
Parent terms: is a DNA synthesis involved in DNA replication; is a mitotic cell cycle process; part of mitotic DNA replication
